Gene set: PMC9051620-mmc6.xlsx-B Disease Gene lists-Rekker 2017 UP 992
Species: Homo sapiens
Database: Enrichr library Rummagene signatures
Study: PMC9051620
Set type: gene sets mined from supplementary tables of open-access papers
Resource: https://rummagene.com/

Labelled up (941):
A2M ABCA3 ABCA6 ABCA8 ABCB1 ABCG1 ABI3 ABLIM2 ACADL ACE ACKR3 ACSM1 ACSM2A ACSM2B ACSM3 ACTA2 ADAM15 ADAM23 ADAMTS18 ADAMTSL1 ADAMTSL3 ADCY4 ADGRF4 ADGRF5 ADGRG1
ADGRG6 ADGRL4 ADH1A ADH1B ADH1C ADPRH ADRA1B ADRB3 ADTRP AEBP1 AFAP1L1 AGFG2 AGTR1 AHR AK4 AK4P3 AKAP12 AKAP6 AKR1B10 AKR1B15 AKR1C1 AKR1C2 AKR1C3 AKR1C4 ALDH1A3
ALKAL2 ALOX15B ALOX5AP ALPK2 ALPL AMHR2 AMIGO2 ANG ANGPT2 ANGPT4 ANGPTL1 ANXA1 ANXA3 AOC3 AOX1 APLN APOA1 APOD APOL1 APOL2 APOL3 APOL4 APOLD1 AQP1 AQP3
AQP9 ARAP2 AREG ARHGAP18 ARHGAP25 ARHGAP29 ARHGAP31 ARHGEF15 ARHGEF28 ARHGEF3 ARHGEF37 ARHGEF6 ARL11 ARL4A ARL4C ART4 ARX ASPNAT ATOH8 ATP6V1B1 ATP8B1 AVPR2 B3GALT2 BAALC BAIAP2L1
BCAM BDNF BEND4 BHLHE22 BMAL2 BMP6 BMPR1B BOC BST2 BTNL9 C1QA C1QB C1QTNF9 C1QTNF9B C3 C7 CA4 CA5A CACNA1I CADM1 CADPS2 CALHM5 CAMK1G CARD10 CARD6
CARMIL1 CASP1 CASP12 CASQ2 CASR CASS4 CAVIN2 CCDC110 CCDC178 CCDC3 CCDC39 CCDC68 CCDC69 CCDC85A CCDC88C CCL11 CCL13 CCL26 CCL8 CCM2L CCN2 CCN5 CCNO CCRL2 CCSER1
CD1D CD200 CD207 CD22 CD300E CD300LG CD36 CD40 CD47 CD55 CD6 CD74 CD82 CD9 CD93 CDA CDC42EP3 CDH23 CDH3 CDH5 CDHR1 CDK15 CDKL2 CDON CELF4
CEMIP CFH CGREF1 CHAD CHD7 CHI3L1 CHL1 CHN2 CHRDL2 CHRM3 CIITA CILP2 CITED4 CLDN1 CLDN11 CLDN5 CLEC14A CLEC1A CLEC4F CLIC6 CLU CMKLR1 CMKLR2 CMPK2 CMTM2
CNR1 CNTN6 CNTNAP3 CNTNAP3B CNTNAP3C CNTNAP4 COL10A1 COL17A1 COL4A3 COL4A4 COL8A2 COL9A3 COLEC11 COLGALT2 COQ8A CPNE5 CPNE7 CPNE8 CPVL CPXM2 CRACDL CRACR2B CRHBP CRIP2 CSF3R
CSGALNACT1 CSTA CTHRC1 CTNNAL1 CYBRD1 CYP39A1 CYTL1 CYYR1 DAPK1 DCAF8L1 DCAF8L2 DENND2D DENND3 DEPP1 DHH DHRS2 DHRS3 DIPK2B DLG2 DLK1 DLL4 DMD DMKN DNAJC6 DNASE1L3
DNM3 DOC2A DOCK8 DOCK9 DOK5 DPEP1 DPF3 DPYSL3 DRC11 DSC2 DSC3 DSG2 DTNA DUOX2 DUOXA1 DUSP6 DYNC1I1 DYSF EBF2 EBF3 ECRG4 ECSCR EDN1 EEPD1 EFCC1
EFNA1 EGFL7 EHD4 ELL2 ELMO1 EMCN EMP2 ENPP4 ENPP5 ENPP6 EPAS1 EPB41 EPB41L4A EPHA3 EPHA4 ERG ESAM ESM1 ESR2 EVI2A EXOC3L1 EXOC3L2 EXOC6 F11R F2RL3
F8 FABP3 FABP4 FABP5 FABP5P3 FAM107A FAM110C FAM110D FAM124B FAM13C FAM167B FAM180A FAM241A FBXL2 FBXO32 FCGR3A FCGR3B FCMR FGD4 FGFR4 FGL2 FGR FHL5 FIBIN FILIP1
FKBP5 FLI1 FLNB FLT1 FLT4 FLVCR2 FMO1 FMO2 FMO3 FMO5 FOXC1 FOXP1 FOXP4 FRMD3 FRMD4A FRY FST FUT1 FZD4 FZD6 FZD8 G0S2 GABRA5 GALNT15 GALNT18
GALNT5 GAP43 GAS1 GATA4 GATA6 GATM GCKR GCNT1 GCNT2 GDF10 GFOD1 GFRA1 GGT5 GIMAP1 GIMAP4 GIMAP5 GIMAP6 GIMAP7 GIMAP8 GIPC2 GIPC3 GJA4 GJC3 GMFG GMPR
GNG11 GPC3 GPER1 GPIHBP1 GPM6A GPR142 GPR146 GPR4 GPR68 GPR88 GPRC5C GPX3 GRAMD1B GRAP GRAPL GRB10 GRIN2D GRM8 GRP GSAP HCK HHEX HIF3A HIP1R HLA-DQB1
HLA-DQB2 HMCN1 HMGCLL1 HMOX1 HOPX HOXC4 HOXC6 HOXC8 HOXC9 HOXD1 HP HPCAL4 HPR HRCT1 HRH1 HS3ST1 HS3ST3A1 HSD11B1 HSD17B6 HSPB8 HTATIP2 HTR1D ICA1 ICAM2 IFI27
IFI27L1 IFI27L2 IFI44 IFI44L IFIT2 IL10 IL1B IL1RAP IL3RA IL4R IL6 IL6R INHBB INMT INPP5D INSR INSYN2B IRAG2 IRAK3 IRX3 ITGA10 ITGA11 ITGA7 ITGB4 ITGBL1
ITIH5 ITM2A JAG1 JAK3 JAKMIP2 JCAD JPH2 JPH3 JUP KANK3 KCNA5 KCNC4 KCNH4 KCNJ15 KCNK5 KCNN3 KCNQ3 KCNT1 KCNT2 KDR KIAA1217 KIAA1671 KIF17 KIF19 KIT
KLF15 KLF2 KLHDC8A KLHL14 KLHL4 KRT18 KRT8 LAMA1 LAMC2 LAMP5 LAPTM5 LCN10 LCN6 LDB3 LDHD LGR4 LHX6 LHX9 LIFR LIMS2 LMCD1 LMO7 LMTK1 LNX1 LOXHD1
LPCAT2 LRATD2 LRCH1 LRMDA LRRC2 LRRC32 LRRC38 LRRC55 LRRN2 LRRN3 LRRTM2 LSR LTF LURAP1L LXN LY96 LYVE1 MAG MAST1 MAST4 MBP MCAM MCF2 MCF2L MCTP1
MCUB MDFI MECOM MEF2C MEGF6 MEOX2 MET MFNG MGAT4A MGST2 MILR1 MIXL1 MKX MMRN2 MN1 MPDZ MPP7 MPZL2 MRC1 MSC MSR1 MSRB3 MT1X MT2A MTARC1
MTARC2 MTSS1 MVP MYCN MYCT1 MYO1D MYO5C MYOCD MYORG MYOZ3 MYRIP N4BP2L1 NALCN NAP1L2 NCAM1 NDRG1 NDRG2 NEBL NEDD9 NEURL1 NEURL1B NFASC NFATC1 NFE2L3 NFIB
NGEF NGF NIBAN1 NLRC5 NMNAT2 NMNAT3 NNMT NOD1 NOS3 NOSTRIN NOVA2 NPNT NPR1 NPTX2 NR1H4 NR3C2 NR5A1 NRK NRN1 NRP2 NSG1 NTN4 NTRK2 NUAK1 NUGGC
P2RY6 P4HA3 PALMD PARVG PCDH1 PCED1B PCSK6 PDE1A PDE1B PDE2A PDGFA PDGFB PDK4 PDLIM3 PDLIM5 PDZK1IP1 PEAR1 PECAM1 PERP PFKP PGM5 PHACTR1 PHACTR3 PHYHIPL PIK3AP1
PIK3CG PIK3IP1 PIK3R6 PIR PITPNM3 PKIA PKP4 PLA2G2A PLA2G5 PLAAT3 PLCB1 PLCB4 PLEKHA7 PLIN5 PLLP PLN PLOD2 PLSCR4 PLXDC2 PLXNA2 PLXNA4 PNOC PODXL POU6F2 PPARG
PPFIBP1 PPP1R13B PPP1R13L PPP1R16B PRDM16 PRELP PREX2 PRKAG2 PRKCH PRND PROK1 PROSER2 PROX1 PRR5L PRSS1 PRSS2 PRSS3 PRSS3P2 PRUNE2 PTAFR PTGER2 PTGIS PTK2B PTPN5 PTPRB
PTPRM PTPRZ1 RAB29 RAB3B RALGAPA2 RALGDS RAMP3 RAPGEF3 RAPGEF4 RAPGEF5 RARRES1 RARRES2 RASAL3 RASGEF1B RASGRF2 RASGRP3 RASIP1 RASSF3 RASSF5 RASSF9 RBKS RBM47 RBMS3 RCAN2 RFLNA
RFLNB RHBDF2 RIPK3 RNASE1 RNF125 RNF182 ROBO3 ROBO4 RSAD2 RSPO2 RTL3 RTN4RL1 RUNDC3B RUNX1 RYR2 RYR3 S100A10 S1PR1 S1PR4 SACK1F SALL4 SASH1 SBSPON SCARB1 SCG2
SCGB3A1 SCHIP1 SCN1B SCN3B SCN7A SCN9A SCNN1B SCUBE1 SEC14L1 SEL1L3 SELE SELL SELP SEMA6A SEMA6B SEMA6D SEPTIN4 SERPINA3 SERPINA5 SERPINE1 SERPINE2 SERPING1 SERPINI1 SERTM2 SFRP2
SGCE SGK1 SGMS2 SGSM1 SH2D4A SH3BP5 SH3TC1 SH3TC2 SHANK3 SHB SHE SHISA2 SIGLEC10 SIGLEC11 SIGLEC16 SKAP2 SLC13A5 SLC16A11 SLC19A3 SLC1A3 SLC28A3 SLC35F2 SLC35G2 SLC38A1 SLC39A14
SLC44A3 SLC4A4 SLC52A3 SLC5A4 SLC6A1 SLC7A5 SLCO2A1 SLCO2B1 SLFN11 SLFN12 SLFN12L SLFN13 SLIT2 SLPI SMAD1 SMAGP SMCO2 SMPD3 SMPX SNCG SORBS2 SORT1 SOX17 SOX18 SOX7
SP110 SP6 SPAAR SPARCL1 SPATA13 SPINT2 SPNS2 SPOCK2 SPTA1 SPTBN1 SQOR SRGN ST3GAL6 ST6GAL1 ST6GALNAC1 ST6GALNAC5 ST8SIA4 ST8SIA6 STAB1 STAR STARD8 STAT5A STEAP1 STEAP1B STEAP2
STEAP4 STK32B STON2 STX3 SULT1C2 SUSD4 SV2B SVIP SWAP70 SYBU SYN2 SYNE2 SYNE3 SYNGR2 SYNM SYNPO SYT15 SYT15B SYTL2 TACR2 TACSTD2 TAFA2 TAGLN TAL1 TBC1D8
TBXA2R TCEA3 TCF15 TCF21 TCF23 TEK TESC TFF3 TGFA TGFBR2 TGFBR3 THBD THBS2 THBS4 THRB TIAM1 TIE1 TIMP3 TINAGL1 TIPE3 TJP2 TLR1 TLR3 TLR4 TLR5
TM4SF1 TM6SF1 TMC6 TMCC3 TMEM102 TMEM140 TMEM176A TMEM176B TMEM200C TMEM221 TMEM233 TMEM255A TMEM255B TMEM273 TMEM51 TMEM74B TMEM88 TNFRSF10A TNFRSF10B TNFRSF10C TNFRSF10D TNFRSF8 TNFSF10 TNFSF13B TNFSF14
TNFSF4 TPD52L1 TRABD2B TRIL TRPV2 TSC22D3 TSPAN15 TSPAN18 TSPAN2 TSPAN7 TSPAN8 TTC24 TUBA4A TXLNB UBA7 UNC5A USHBP1 VAT1L VAX2 VCAM1 VDR VIT VSIG2 VSIR VSNL1
VWF WBP1L WIPF3 WNT2B WSCD1 WSCD2 XIRP2 YPEL3 ZBTB16 ZBTB7C ZFPM2 ZNF365 ZNF366 ZNF521 ZNF541 ZSCAN4
